GO term: centrosome duplication
Species: Dictyostelium discoideum
Database: Gene Ontology annotations
Description: The replication of a centrosome, a structure comprised of a pair of centrioles and peri-centriolar material from which a microtubule spindle apparatus is organized.
Identifier: GO:0051298
Synonyms: centrosome replication
Parent terms: is a cell cycle process; part of centrosome cycle
Aspect: biological process
Evidence codes: IBA biological aspect of ancestor; IEA electronic annotation; IMP mutant phenotype

Genes annotated directly (4):
- mtaA (XMAP215 family protein): involved in, IMP PMID:10769206; IBA
- dicA (cytoplasmic dynein intermediate chain): acts upstream of or within, IMP PMID:10601339
- DDB_G0285313 (hypothetical protein): involved in, IEA
- DDB_G0276805 (hypothetical protein): involved in, IBA
